Disease: Duane Retraction Syndrome
Organism: Homo sapiens
Source: DisGeNET, all sources
Class: Disease or Syndrome
UMLS: C0013261

Score 0.3 or more (5):
- MAFB (MAF bZIP transcription factor B)
- CHN1 (chimerin 1)
- SALL4 (spalt like transcription factor 4)
- COL25A1 (collagen type XXV alpha 1 chain)
- CDH2 (cadherin 2)

Score 0.1 to 0.3 (9):
CREBBP, EP300, OPA1, KIAA0586, DNM1L, PIEZO2, CSPP1, CCNQ, ARX

Score below 0.1, mostly text-mined (18):
- HOXA1 (homeobox A1)
- CPA6 (carboxypeptidase A6)
- KIF21A (kinesin family member 21A)
- FOXL2 (forkhead box L2)
- DVL1 (dishevelled segment polarity protein 1)
- EYA1 (EYA transcriptional coactivator and phosphatase 1)
- HOXD3 (homeobox D3)
- PTPRN2 (protein tyrosine phosphatase receptor type N2)
- SALL1 (spalt like transcription factor 1)
- TGFB1 (transforming growth factor beta 1)
- WNT5A (Wnt family member 5A)
- ECEL1 (endothelin converting enzyme like 1)
- DURS1 (Duane retraction syndrome 1)
- BHLHE22 (basic helix-loop-helix family member e22)
- CHD7 (chromodomain helicase DNA binding protein 7)
- WFDC1 (WAP four-disulfide core domain 1)
- ROBO3 (roundabout guidance receptor 3)
- OMA1 (OMA1 zinc metallopeptidase)
